# MNX1 (motor neuron and pancreas homeobox 1)

Organism: Homo sapiens
Source: ChEA3 tissue library, heart
Content: genes co-expressed with the factor in samples of this tissue

Co-expressed genes (300):
S100Z, NR0B1, UNC93A, S100A14, RPS27A, RPL36A, TMEM92, FOXQ1, EPSTI1, RPS28, XAGE2, WNT16, CAPN12, MED15P9, ATP12A, RPS19, FGF20, ARID3A, NKAIN4, POU5F1B, SLC19A1, CXCL14, RPL41, PCDHA12, SNRPF,
SHH, PRAC1, PSMC1P10, EMX1, CLDN10, B3GNT4, RPS2P55, MTATP8P1, GSTA2, HOXA13, SCML2P1, EME1, CENPW, RPL37, RSPO2, PNRC2P1, NEUROD1, RPS23, TBCA, DOC2A, DPP10, CASKIN1, RSPH9, GJB1, GABRG2,
CTD-2192J16.22, DEGS2, RP11-290O12.1, DMRT1, MMACHC, RPS2P7, RNASEK-C17orf49, RPS14, RPL34, GATC, SYCE1L, FSCN3, CIMIP2A, TFAP2A, OTX2, RPL31, RP11-341N2.5, CMTM7, RP11-758I14.3, GTF2IRD1P1, APOC1P1, HPGD, GPR37L1, CTB-96E2.2, EGFL6,
RAD9A, RP1-292B18.1, RPL35A, RPLP1, GPR87, ATP6V1C2, RPS3, CLDN22, BCL11B, AGBL5, AP000568.2, NACA4P, DMRTA2, RPL38, CNTD1, PLD4, FOXP3, AC009245.3, PITX1, P2RY11, CLUL1, RP11-468E2.2, GGTLC2, FGF23, RPL37A,
SNX22, DDTL, TXNDC17, SH2D7, FOXJ1, RP3-445O10.1, RPL27A, BRF2, PABPC3, RPL23AP57, SNRPB2, DAQB-143M3.10, TRMT112, CCDC74BP1, GRIN3B, GLCCI1, KCNK12, PCDHA5, TVP23A, SLC6A15, RPSAP4, RP11-486M3.3, RPL23AP61, NOG, GSTA3,
CST4, P2RX5-TAX1BP3, EIF5AL1, RP11-312J18.5, NODAL, CABP7, NEUROD2, PROSER2, PCDHA1, SPINT2, SNRPD1, PCMTD1P2, LRRC75A, ERN2, B3GAT2, TTC22, NECTIN4, CLEC1B, RASSF6, ARG2, MARVELD2, SLC30A8, RPL10AP6, PAGE4, PRICKLE4,
PFDN4, C1orf56, RPA3, CATSPERH, PKIB, KANK4, CCDC152, SOWAHA, GPR83, GPR37, ZBED2, TMEM200B, RPL17-C18orf32, CRH, TMEM215, RPSAP48, RPL36, DEFA6, GATA3, SUMO2, LDLRAD2, PDZD7, EGFL8, EPCAM, CALML4,
TNFSF15, MAGEA3, SDR16C5, KLLN, TPSG1, DLX5, ZNF428, XKR6, RP5-928E24.4, RPS26, RPL31P11, GCC1, NUDT17, CALY, NSUN5P2, RP11-253E3.1, RP11-38O23.4, TMA16, SRSF12, AMN, XXBAC-BCX105D18.9, PRSS16, KCNH5, KMO, RPL21P134,
EIF2S2P3, BLOC1S4, CLDN19, HMGB1P5, NUCKS1P1, RP11-356M20.2, SUPT3H, CENATAC, ANP32B, NSA2, RIMS2, RPL23AP31, PPT2-EGFL8, YWHAZP2, SAMD11, RP11-366M4.1, SOX21, RPL23AP46, RP11-179A10.2, SNX6P1, HNRNPA0, RPS6KA6, RPL12P13, CCN6, HPCA,
UBA52, SNRPG, DLX3, RPL23AP38, CAMLG, AJAP1, PTRHD1, CELF4, RP11-561B11.2, CORO2A, TSPAN6, SST, RP11-529J17.3, RPS21, CENPS-CORT, CPN1, RP11-435I10.4, GS1-309P15.4, RP11-350G24.2, POLR2E, HMGN1P38, NPC2, GS1-393G12.13, TRIM59, ARL4D,
CETN3, DMRTA1, RUMY4, FIMP1, SYCP3, SC22CB-1E7.1, SMLR1, SEM1, CDKN1C, APOC1, NAP1L1P3, KCNMB4, BEX5, CTSE, RPS29, RUMY1, ABT1, RAD51, AMZ2P1, DRC12, RPL22, RNF39, TMEM229A, KCNH8, HOXD13,
COMMD6, GID8, KLK2, DLX6, LSM6, SRP14, PDGFA, SELENOH, PCDH8, RP11-510I21.1, RPS6P12, IL18BP, NUFIP1, HNF4A, LSM8, PTCD1, TPM4P1, RP11-315D16.2, RPS10P20, ELAVL2, PCMTD1P7, HS3ST3A1, PHOX2A, XCL1, RBIS
